Organism: Caenorhabditis elegans
Source: Alliance of Genome Resources disease annotations
Evidence codes: IEA electronic annotation

Associated genes (1):
- eif-2Bbeta (Translation initiation factor eIF2B subunit beta): implicated via orthology, IEA based on EIF2B2 (Hsa)

Disease: leukoencephalopathy with vanishing white matter 2
A leukoencephalopathy with vanishing white matter that has material basis in homozygous or compound heterozygous mutation in the EIF2B2 gene on chromosome 14q24.
Identifier: DOID:0070373
Synonyms: VWM2
Parent terms: is a leukoencephalopathy with vanishing white matter
